PMC5809834-40463 2018 Article 260.Nxml--Up-Regulated
Homo sapiens, Enrichr library Rummagene signatures

Study: PMC5809834
Set type: gene sets mined from supplementary tables of open-access papers
Resource: https://rummagene.com/

Labelled up (8):
- OR4P4 (olfactory receptor family 4 subfamily P member 4)
- HMGCS2 (3-hydroxy-3-methylglutaryl-CoA synthase 2)
- SOWAHA (sosondowah ankyrin repeat domain family member A)
- PDP1 (pyruvate dehydrogenase phosphatase catalytic subunit 1)
- RPL10L (ribosomal protein L10 like)
- OSGIN2 (oxidative stress induced growth inhibitor family member 2)
- OR6C3 (olfactory receptor family 6 subfamily C member 3)
- ZNF853 (zinc finger protein 853)
